Organism: Caenorhabditis elegans
Source: Alliance of Genome Resources disease annotations
Evidence codes: IEA electronic annotation

Associated genes (1):
- npp-13 (Nuclear pore protein): implicated via orthology, IEA based on NUP93 (Hsa), Nup93-1 (Dme), Nup93-2 (Dme)

Disease: nephrotic syndrome type 12
A familial nephrotic syndrome characterized by early childhood onset of steroid-resistant progressive renal failure with focal segmental glomerulosclerosis that has material basis in homozygous or compound heterozygous mutation in the NUP93 gene on chromosome 16q13.
Identifier: DOID:0080387
Synonyms: NPHS12; NUP93-RELATED CONDITION; NUP93-RELATED DISORDERS
Parent terms: is a autosomal recessive disease; is a familial nephrotic syndrome
